Organism: Schizosaccharomyces pombe
Source: PomBase single-locus phenotype annotations

Genes whose perturbation gives this phenotype (1):
- mzt1 (putative mitotic spindle organizing protein Mzt1): mzt1-T27W (amino_acid_mutation, Not assayed or wild type, microscopy) PMID:23885124; mzt1-E10P (amino_acid_mutation, Not assayed or wild type, microscopy) PMID:23885124; mzt1-D24Q (amino_acid_mutation, Not assayed or wild type, microscopy) PMID:23885124

Phenotype: abolished protein localization to mitotic spindle pole body during interphase
A cell phenotype observed in the vegetative growth phase of the life cycle in which the localization of a protein to the mitotic spindle pole body does not occur during interphase.
Identifier: FYPO:0002823
Synonyms: protein localisation to mitotic spindle pole body abolished during interphase; protein localization to mitotic SPB abolished during interphase; protein localization to mitotic spindle pole body abolished during interphase; protein localization to spindle pole body abolished during interphase during vegetative growth
Parent terms: is a abolished protein localization to mitotic spindle pole body
